Organism: Homo sapiens
Source: Rat Genome Database disease ontology annotations
Evidence codes: IAGP association of genotype and phenotype

Genes annotated directly (1):
- GLMN (glomulin): IAGP from ClinVar PMID:15689436; IAGP from ClinVar PMID:23801931

Disease: familial glomangioma
Identifier: DOID:7996
Parent terms: is a glomangioma
